GO term: glutathione hydrolase complex
Species: Aspergillus nidulans FGSC A4
Database: Gene Ontology annotations
Description: Enzyme complex that in S. cerevisiae has components Dug2/Dug3 and is able to catalyze the cleavage of glutathione into glutamate and Cys-Gly.
Identifier: GO:0061672
Synonyms: gamma-glutamyltranspeptidase complex; glutathionase complex
Parent terms: is a peptidase complex
Aspect: cellular component
Evidence codes: IBA biological aspect of ancestor; IEA electronic annotation

Genes annotated directly (1):
- ANIA_01092 (glutamine amidotransferase subunit DUG3): part of, IBA; IEA
